ULK1 (unc-51 like autophagy activating kinase 1)
Homo sapiens, KEA3, ARCHS4.coexp library

Content: genes co-expressed with the kinase across public RNA-seq samples

Co-expressed genes (300):
WDTC1, MIB2, ACAP3, HDAC10, G6PD, SREBF1, TOM1L2, ABCA7, CACNA1H, UPF1, ARHGEF1, CBX7, GRK2, DENND4B, EEF1A2, NCOR2, NCDN, ZDHHC8, SUPT6H, SRRM2, CPSF1, NACC2, PRKCSH, MAP2K2, DHX34,
GRINA, GNB1, NEURL4, CNOT3, DAB2IP, MKNK2, MAP3K3, ZBTB7B, ADGRL1, HDAC5, PI4KA, RAB35, RHOT2, PPP1R9B, RARA, TNK2, TNPO2, ENGASE, TRAF7, LRCH4, SF1, LMTK3, MTA1, MXD4, HCN2,
FBRSL1, HDAC7, CELSR2, PFKL, TELO2, MIDN, LMF2, SMG5, CASKIN2, ZC3H7B, TYK2, DVL1, YPEL3, KMT2B, GSK3A, ATG2A, CXCR1, TNRC18, DNM2, NPEPL1, LENG8, NDOR1, DYNLL2, SBF1, XAB2,
FBRS, OGFR, PKN1, ADD1, PIK3R2, SETD1B, NFE2L1, FMNL1, SLC45A4, INO80E, TAOK2, IMPDH1, ZNF316, PXN, LRP10, DCAF15, MED25, ABTB1, CLSTN3, BTBD2, SH3GLB2, GMIP, ERF, ZFTRAF1, PPP6R1,
PTPN23, TLE5, CAMTA2, SLC2A4RG, PNPLA6, PLEKHM2, ZNF865, GNB2, SEC16A, FAM193B, TKT, SBNO2, PLXNB2, ARRB2, DNAJB2, PLPPR2, ATP6V0C, RGL2, PIEZO1, MBD6, FAM157A, PPP1R12C, DVL3, LDB1, TMEM132A,
KLF16, CDC42BPB, PHC2, PCNX3, KLF13, ANAPC2, SH3BP1, PRR12, ZER1, MAP2K7, MARK2, MOGS, DNAJC5, SCAF1, ARFGAP1, SNRNP70, MAN2C1, RABL6, EEIG1, TRIM8, NBEAL2, CHERP, NACC1, B4GALNT4, ATP13A2,
SYNGAP1, AP2A1, KIFC2, DLG4, CEP170B, DGCR2, CSNK1D, USF2, TSC2, CLUH, TRIM28, REPIN1, CTDSP1, CAPN15, RERE, PLCG1, SIN3B, MAP3K11, ATN1, GNAI2, SKI, ABHD17A, LZTS2, CENPB, SH3BP5L,
VASP, KMT2D, TAF1C, PKD1P1, TBKBP1, ITPK1, ZSWIM8, BAG6, TFE3, RGS14, PBX2, RAB11FIP3, USP19, PRRC2A, MROH1, NUMA1, IRF2BP1, TMEM184B, CSNK1G2, BCL9L, PITPNM1, SREBF2, ZNF598, GDI1, RAI1,
LRP3, INTS1, ARHGEF11, ZDHHC18, PACS2, RNF44, SGSM2, RAB1B, UBALD1, PIP5K1C, LSM14B, ZNF512B, CABIN1, MGRN1, ZMIZ2, HNRNPUL1, MAP3K10, EFHD2, EHBP1L1, AKT1, PRKACA, KLC2, RFNG, STRN4, WIZ,
IQSEC1, SLC25A23, ARF3, ACIN1, NUCB1, PACS1, INPPL1, CLCN7, RHPN1, ARAP1, NADK, EML3, GAK, KDM4B, ANKRD52, CTDNEP1, SCRIB, RXRA, PGAP6, LMTK1, SUN2, MINK1, SF3A2, TMEM259, MAP7D1,
CLASRP, TBC1D10B, NELFB, ATXN2L, CHD3, MBOAT7, CARM1, LAMA5, SYMPK, MAZ, TEPSIN, SLC12A9, PKD1, MMP25, CLPTM1, XPO6, ATXN7L3, SEPTIN9, MEF2D, INF2, PRRC2B, PANX2, ZYX, STK11, DGKQ,
GIT1, KDM5C, PREX1, MLLT6, REXO1, PHRF1, FBXL19, GIGYF1, ABCA2, PTOV1, R3HDM4, CPSF7, MLLT1, U2AF2, MAFK, TBC1D9B, NFAM1, DGKZ, DMTN, PTPA, MTSS2, MAPK8IP3, SMARCD2, SSH3, DYSF
